ZBTB4 (Homo sapiens): relations recorded in MSigDB transcription factor motif sets

ZBTB4 has its expression controlled by ATF3; CRX; E2F1; E2F4; E4F1; FOXN1; HNF1A; KLF12; LEF1; MAZ; NRF1; PAX5; POU2F1; RB1; RXRB; SP1; SP3; TCF3; TFDP1; TFDP2; YY1.